regulation of transcription involved in G2/M transition of mitotic cell cycle (GO:0000117)
Mus musculus, miEAA, GO Annotations indirect mature

microRNAs (7):
mmu-miR-149-5p, mmu-miR-30e-5p, mmu-miR-541-5p, mmu-miR-181a-5p, mmu-miR-122-5p, mmu-miR-155-5p, mmu-let-7b-5p
